Disease: primary autosomal recessive microcephaly 17
Species: Xenopus tropicalis
Database: Alliance of Genome Resources disease annotations
Description: A primary autosomal recessive microcephaly that has material basis in homozygous or compound heterozygous mutation in the CIT gene on chromosome 12q24.
Identifier: DOID:0070288
Synonyms: CIT-RELATED CONDITION; MCPH17
Parent terms: is a autosomal recessive primary microcephaly
Evidence codes: IEA electronic annotation

Associated genes (1):
- cit (citron rho-interacting serine/threonine kinase): implicated via orthology, IEA based on CIT (Hsa)
